# Schmid metaphyseal chondrodysplasia

Organism: Xenopus laevis
Source: Alliance of Genome Resources disease annotations
Evidence codes: IEA electronic annotation

A metaphyseal dysplasia that results in dwarfism and bowed legs.

Associated genes (2):
- col10a1.L (collagen, type X, alpha 1 L homeolog): implicated via orthology, IEA based on COL10A1 (Hsa)
- col10a1.S (collagen, type X, alpha 1 S homeolog): implicated via orthology, IEA based on COL10A1 (Hsa)

Identifier: DOID:0080021
Synonyms: COL10A1-RELATED CONDITION; COL10A1-RELATED DISORDERS; dwarfism, Schmid metaphyseal chondrodysplasia; Japanese type spondylometaphyseal dysplasia; MCDS; METAPHYSEAL CHONDRODYSPLASIA, SCHMID TYPE
Parent terms: is a metaphyseal dysplasia; is a Metaphyseal Chondrodysplasia
